Organism: Homo sapiens
Source: Enrichr library lncHUB lncRNA Co-Expression
Set type: genes whose expression correlates most with the named gene across public RNA-seq samples
Resource: https://amp.pharm.mssm.edu/lnchub/

Genes (100):
ACYP2, APBB1, APH1B, ATP6V0E2, BBS2, BEX2, BEX4, BMERB1, BRD3OS, C3orf18, CDIP1, CDKL3, CGRRF1, CHST10, CIRBP, CLIP3, COA5, CRTC1, DCAKD, DNAJB2, DNAJC18, DOCK3, EID1, EID2B, FAM229B,
FBXO44, FYN, GABARAPL2, GKAP1, GRIK5, HABP4, HDHD2, HSD11B1L, ICA1L, IGIP, KAT5, LRRC4B, LYRM9, MORN4, MTFR1L, NDFIP1, NICN1, NOVA2, PCDHGA5, PCDHGA7, PCDHGA8, PCDHGB3, PCDHGB4, PHF1, PINK1,
POU6F1, PPP5D1P, RAB41, RIC3, RNF146, RNF180, RRAGB, RTL5, SERP2, SHISA4, SMARCD3, SMIM11, SMIM11B, SNRPN, SNURF, SRRM5, TBC1D17, TCEA2, TIGD7, TLCD5, TMEM42, UCK1, USP11, VAMP2, ZDHHC15,
ZFP2, ZFP28, ZNF132, ZNF135, ZNF177, ZNF285, ZNF404, ZNF415, ZNF419, ZNF428, ZNF470, ZNF471, ZNF502, ZNF540, ZNF559-ZNF177, ZNF582, ZNF583, ZNF667, ZNF671, ZNF677, ZNF781, ZNF821, ZNF835, ZNF853, ZSCAN18

Gene list: ZNF582-AS1
